hidradenitis suppurativa
Xenopus tropicalis, Alliance of Genome Resources disease annotations

A hidradenitis that is characterized by chronic inflammation of the apocrine sweat glands, has symptom painful nodules, abscesses, sinus tract formation, scarring, erythema, pruritis, and pain, and has material basis in chronic inflammation of the apocrine sweat glands leading to recurrent folliculitis and an accompanying immune response that worsens inflammation.

Identifier: DOID:2280
Synonyms: acne inversa; acne inversas; suppurative hidradenitis
Parent terms: is a hidradenitis; is a Bacterial Skin Diseases; is a Suppuration
Evidence codes: IEA electronic annotation

Associated genes (6):
- dmbt1l (deleted in malignant brain tumors 1 protein like): marker via orthology, IEA based on CD163 (Hsa)
- ncstn (nicastrin): implicated via orthology, IEA based on NCSTN (Hsa)
- psen1 (presenilin 1): implicated via orthology, IEA based on PSEN1 (Hsa), psen1 (Dre)
- psenen (presenilin enhancer, gamma-secretase subunit): implicated via orthology, IEA based on PSENEN (Hsa)
- ptgds (prostaglandin D2 synthase): marker via orthology, IEA based on LCN2 (Hsa)
- tnf (tumor necrosis factor): implicated via orthology, IEA based on TNF (Hsa)
